Cell type: Lake et al.Science.Ex4, Brain
Species: Homo sapiens
Database: CellMarker 2.0
Cell Ontology: CL:0000540
Papers: Neuronal subtypes and diversity revealed by single-nucleus RNA sequencing of the human brain. Science (New York, N.Y.) 2016 (PMID 27339989)
Tissue: Brain
Condition: normal

Marker genes (13):
- TNNT2 (troponin T2, cardiac type): single-cell sequencing (PMID 27339989)
- NEUROD6 (neuronal differentiation 6): single-cell sequencing (PMID 27339989)
- TSHZ2 (teashirt zinc finger homeobox 2): single-cell sequencing (PMID 27339989)
- PLCXD2 (phosphatidylinositol specific phospholipase C X domain containing 2): single-cell sequencing (PMID 27339989)
- COL6A1 (collagen type VI alpha 1 chain): single-cell sequencing (PMID 27339989)
- GABRG1 (gamma-aminobutyric acid type A receptor subunit gamma1): single-cell sequencing (PMID 27339989)
- PLCXD3 (phosphatidylinositol specific phospholipase C X domain containing 3): single-cell sequencing (PMID 27339989)
- LYPD6B (LY6/PLAUR domain containing 6B): single-cell sequencing (PMID 27339989)
- PCDH20 (protocadherin 20): single-cell sequencing (PMID 27339989)
- CXXC4 (CXXC finger protein 4): single-cell sequencing (PMID 27339989)
- PAPSS2 (3'-phosphoadenosine 5'-phosphosulfate synthase 2): single-cell sequencing (PMID 27339989)
- ANXA1 (annexin A1): single-cell sequencing (PMID 27339989)
- HS3ST3B1 (heparan sulfate-glucosamine 3-sulfotransferase 3B1): single-cell sequencing (PMID 27339989)
